kringle domain binding
Canis lupus familiaris, Gene Ontology annotations

Binding to a kringle domain. Kringle domains are protein domains that fold into large loops stabilized by 3 disulfide linkages, and are important in protein-protein interactions with blood coagulation factors.

Identifier: GO:0036143
Parent terms: is a protein domain specific binding
Aspect: molecular function
Evidence codes: IEA electronic annotation

Genes annotated directly (1):
- CLEC3B (C-type lectin domain family 3 member B): enables, IEA
